Compound: 4-methylumbelliferone
Species: Homo sapiens
Database: DSigDB
Evidence: ChEMBL activity

Targets (2):
- CYP1A2 (cytochrome P450 family 1 subfamily A member 2): AC50 3981.07 nM
- HSD17B10 (hydroxysteroid 17-beta dehydrogenase 10): Potency 2511.9 nM; Potency 10000.0 nM
